Organism: Homo sapiens
Source: Enrichr library DepMap WG CRISPR Screens Broad CellLines 2019
Set type: genes whose CRISPR knockout reduces the fitness of a cancer cell line
Resource: https://depmap.org/

Genes (348):
SCYL1, TAMALIN, GPR179, PPIAL4D, H4C12, GPATCH1, VPS16, H2BC10, MED23, COX10, RAB14, UBE2Z, SGPP1, FMO1, KRT17, ZNF511, PDS5A, ESCO2, PFAS, CCP110, UBE2S, COX6A1, TAF5L, SOX15, ACLY,
KRTAP10-1, CCDC137, POM121C, SGCE, DAZAP1, ADAT3, SRRD, BRD8, SPAG5, PPHLN1, SUCO, FDX2, ZC3H13, SLBP, MEN1, SAP130, SLC4A5, DPY30, SERF2, MED27, SMUG1, VPS52, CAB39, TRAF2, ELOF1,
TBL1XR1, FAAP24, INO80B, STX4, POLQ, TM2D2, TOP3B, TNS2, SUDS3, PCNX3, TIPRL, SP1, PSAT1, ITPKA, RFFL, WDR83, KLF5, CRAMP1, ZC3H4, DPPA5, MED31, KRTAP9-2, WDR59, OSBP, GART,
SUPT20H, BRPF1, FECH, BTAF1, TAF12, PEF1, OR4N2, ABT1, IGF1R, CEP152, PITRM1, CTBP2, FABP5, IRS2, BRD2, SMAD6, ZNF629, GOLGA6L6, VPS4A, RBX1, TMED10, SMARCA5, NDUFS8, EMC6, BRAT1,
SLC25A1, UCHL5, LEMD2, ACTG1, RFC1, ABHD17A, TRNP1, PRCC, TAF6L, RAB11A, ATXN7L3, RIF1, PSMD9, PIAS1, ARHGEF7, NBPF15, CWF19L1, PTTG1, HS6ST1, RFK, ANKS6, MTHFD1, PNISR, TAF13, TRAF7,
CSDE1, SMARCA4, CORO6, FOXL2, UBE2J2, ZNHIT1, AAAS, ACD, CPAMD8, JUP, ZFR, EPC1, ASCC3, CCNC, ATP6V0D1, ERCC4, ABCG1, DDX19B, RPL26L1, TFAP4, HCRTR1, DIDO1, TBC1D28, TTF1, BTF3,
CDK12, CTDNEP1, ILK, YPEL1, FUBP1, CCDC12, HTT, KMT2A, YTHDF2, LSM10, GOLGA6L10, USE1, ITGB5, TADA1, NUFIP1, NABP2, AP2B1, RAC3, BLM, LENG1, KCTD10, TWF1, ATP5MC1, KMT2D, CA5A,
UMPS, YAP1, DOT1L, REXO2, OGDH, MED25, LST1, ANKRD52, GTF2H2, SLC35G6, DPH1, NFYA, POLR1G, ADAR, EIPR1, HNF1B, JUNB, FPGS, CS, HEATR3, COQ5, DDN, GTF2F1, CDCA3, DHX35,
VCPIP1, NCOA5, GFPT1, CIT, MIMS1, DDRGK1, TRNAU1AP, PTMA, KMT5A, MZF1, NAA40, PMM2, TREML2, ZBTB7A, ARHGAP9, PDCD6IP, DPPA2, SYT15, NUP58, BMPR2, MEAF6, ARF1, TRMT6, WDTC1, XRCC1,
TVP23C, TAF3, SLC39A10, CNEP1R1, PEX1, GTF3C3, RBM33, CABIN1, PIK3CA, NF2, ASF1B, LIN7C, OGFR, LCMT1, ZPBP2, SPDYE1, AP1B1, TOX4, MED24, MSL1, TEPSIN, TM2D1, PRODH, VPS72, ECT2L,
AHCYL1, DNMT1, NSRP1, LIMS1, MPPE1, GPHRA, GTF2I, UPF3A, MED16, DCAF4, CHTF18, CDK4, CPAP, DROSHA, NAGLU, LIN52, CERS2, VDAC1, ASCC2, PRPF39, NME2, SIVA1, PAICS, GON4L, OGA,
SMURF2, ZNF74, CLK2, SP2, MTRNR2L1, GRHL2, MOK, ARPC2, TSC2, NPIPB6, DLG5, MEX3A, BPTF, ZNF335, ATIC, BMPR1A, CAD, PGM3, SLC4A7, MIB1, SHLD1, ITPK1, SNRPB2, MXRA7, PDCL,
RBM18, PRP4K, ACOT12, HNRNPD, PPME1, SNAP29, VPS53, CCDC144NL, FANCM, SPTSSA, TLK2, PARN, TMT1A, PIP5K1A, WBP1L, OST4, LCE1E, EAF1, NPM3, PIGH, GOLGA8N, TBC1D29P, KRAS, TEFM, RBM15,
HEXIM1, PALB2, DNAJC19, DHX38, MCM10, KHSRP, CYB5R4, PCNT, UBFD1, BET1, CWC25, RNF103, RAB10, STXBP3, CEP55, IPPK, TADA2B, FRG2C, SDF2L1, CRIPT, MAP3K2, CDK10, RRAGA

Gene list: SW837
